Signature: HeadandNeck_Pyeon07_137genes
Species: Homo sapiens
Database: GeneSigDB
Description: Table 3. Differentially expressed genes in HPV+ cancers versus HPV- cancers Abbreviations: T  tumor; N  normal; CC  cervical cancer. *In order as shown in Fig. 2A. **Probe sets differentially expressed in other comparisons are indicated as tumor versus normal and cervical cancer versus HNC. Please see Fig. 1C.
Tissue: Head and Neck Cancer
Study organism: Human
Platform: affy_U133Plus2
Source paper: PMID 17510386, Table31

Genes (110):
RBBP4 ZMAT1 MPHOSPH9 TAF7L MIRLET7I DTL SLFN13 AC018470.4 DEFB4B KRTDAP LIG1 TIA1 ZFR2 ZBTB18 WDR76 HNRNPU CFAP44 CCHCR1 SYNGR3 KLHL35 ATAD2 SMARCA2 E2F7 HELLS MCM8
STAG3 KLK9 SANBR CSTF3 CAV1 CTTN CEP78 PTHLH CAMTA1 SLC35E2B EZH2 LY75 SLF2 PSIP1 AC015651.1 RTKN2 CDKN2A TASOR NR1D2 TARDBP FUBP1 MEIS1 BARD1 RP11-551L14.1 ZSCAN16
SLF1 GEN1 SYCP2 C18orf54 CENPF KIF15 PIK3R3 TM7SF3 CENPK PER3 IL17RB PRDM15 UHRF1 KNTC1 GABPB2 USP1 ABCA17P CDC7 ZNF367 CDCA7 ZNF789 AMY1C NASP SYK CDKN2C
PNISR JPX INTS7 TYMS ABCA5 KLK10 MCM3 MYB EP300 MEI1 MAP7D2 DONSON CPAP FANCL C5orf34 NEURL1B NAP1L2 CCND1 GLS2 AC008268.3 NOTCH1 AHSA2P CASP8AP2 AC139495.1 PLGLB1
CDK3 RMI2 BTNL9 HENMT1 MIR1182 RP11-974F13.6 NEMP1 AC159540.1 DHFR PDIK1L
